signaling adaptor activity
Macaca mulatta, Gene Ontology annotations

The binding activity of a molecule that brings together two or more molecules in a signaling pathway, permitting those molecules to function in a coordinated way. Adaptor molecules themselves do not have catalytic activity.

Identifier: GO:0035591
Synonyms: signaling protein recruiting activity; signalling adaptor activity
Parent terms: is a protein-macromolecule adaptor activity
Child terms with annotated genes: MAP kinase scaffold activity (9); JAK pathway signal transduction adaptor activity (1); signaling receptor complex adaptor activity (39)
Aspect: molecular function
Evidence codes: IBA biological aspect of ancestor; IEA electronic annotation; ISS sequence or structural similarity

Genes annotated directly (3):
- NLRP3 (NLR family pyrin domain containing 3): enables, IEA; ISS
- STAP1 (signal transducing adaptor family member 1): enables, IEA; IBA
- TICAM1 (TIR domain containing adaptor molecule 1): enables, IEA; IBA

Genes annotated directly: enables, IEA (47):
SARM1 MYD88 NLRP1 SH2B3 TAX1BP1 CAB39 BEX1 SH2B2 SH2B1 KHDRBS1 DDX3X STAP2 BANK1 TIRAP AIM2 STING1 RIPK1 SQSTM1 DOK7 FADD FCRL2 CAPRIN1 IRAK2 WWC1 GPR161
NLRP6 MROH2B HCLS1 RACK1 DAB2IP MAVS RIPK2 YWHAE FMR1 IRAK1BP1 ATP2A1 AXIN1 IRS1 IKBKG STAT3 WWC3 WWC2 NF2 IRS2 IRAK1 BCL10 TRADD

Genes annotated directly: enables, IBA (23):
GULP1, NCK2, NOS1AP, GAB3, ABI2, ABI3, CARD14, DOK5, WDR59, TRAF3, FAM43B, SOCS7, DOK6, TRAF1, SOCS6, DOK3, DOK1, GRB2, TRAF4, CARD10, TRAF5, TRAF6, CARD11

Genes annotated directly: enables, IBA; IEA (11):
- A0A1D5QGH4
- ABI1 (abl interactor 1)
- BLNK (B cell linker)
- CARD9 (caspase recruitment domain family member 9)
- CRK (CRK proto-oncogene, adaptor protein)
- GAB1 (GRB2 associated binding protein 1)
- HAX1 (HCLS1 associated protein X-1)
- LDLRAP1 (low density lipoprotein receptor adaptor protein 1)
- NCK1 (NCK adaptor protein 1)
- SLA2 (Src like adaptor 2)
- TRAF2 (TNF receptor associated factor 2)

Further genes annotated to more specific terms (38):
GNGT1, LRRK2, MAPK8IP1, SHC1, IFNAR1, GAB2, SHANK1, AKAP13, MAPK8IP2, MAP2K2, GRB10, GNB3, GNB1, IRS4, MAPK8IP3, GNB2, HOMER2, IQGAP1, FRS2, SHANK2, KSR2, CD19, SORBS1, GNB5, MAGI2,
SPAG9, GNB4, CDH5, PTPN11, GAB4, MAP2K1, FRS3, NUP62, LAT, DOK2, SPATA2, SHANK3, SHB
